PFOCR Pathway Figure Associations 2024
Organism: Homo sapiens
Source: Harmonizome
Sets of genes/proteins extracted from pathway figures in research publications using optical character recognition, updated for 2024

PMC10564428__F8: IFNG, MERTK, MYD88, TNF
  Myeloid-specific knockout of SHP2 regulates PI3K/PLCG signaling pathway to protect against early myocardial infarction injury (Pathway Figure Optical Character Recognition, )
PMC3073487__F4: CTNNB1, LATS1, LATS2, MST1
  Functions of 14-3-3 in tumor-suppressor pathways (Pathway Figure Optical Character Recognition, )
PMC11024162__F9: SMAD2, SMAD3, SMAD4
  TGFB signaling pathway (Pathway Figure Optical Character Recognition, )
PMC1817805__F2: FAS, MTOR, TSC2
  AMPK and cell proliferation - AMPK as a therapeutic target for atherosclerosis and cancer (Pathway Figure Optical Character Recognition, )
PMC10838672__F2: EGF, EGFR, HGF, JAK2, MTOR, PTEN
  RTKs and its related downstream signaling pathways and their targeted therapies for hepatocellular carcinoma (Pathway Figure Optical Character Recognition, )
PMC2651582__F1: CPT1A, FASN, HK1, HK2, PDK1
  Metabolic reprogramming in tumor cells (Pathway Figure Optical Character Recognition, )
PMC2601639__F1: C2, PDK1, PTEN
  Membrane Recruitment as a Cancer Mechanism: A Case Study of Akt PH Domain (Pathway Figure Optical Character Recognition, )
PMC2892298__F8: SOX11, SOX12, SOX4, TEAD2
  Organogenesis relies on SoxC transcription factors for the survival of neural and mesenchymal progenitors (Pathway Figure Optical Character Recognition, )
PMC3044403__F1: GALE, GALK2, NAGK, OGA, OGT
  The GlcNAc and GalNAc salvage and O-GlcNAc signaling pathways (Pathway Figure Optical Character Recognition, )
PMC2933676__F3: AR, CTNNB1, LRP5, NDP, TEF
  The canonical Wnt signaling pathway (Pathway Figure Optical Character Recognition, )
PMC10341567__F3: APC, CTNNB1, GSK3B, MTOR
  Major pathways and interactions regulated by GSK3B: (A) Wnt/B-catenin pathway and (B)PI3K/Akt/mTor pathway (Pathway Figure Optical Character Recognition, )
PMC196255__F1a: IRS1, IRS2, IRS4, MTOR, PDK1, PTEN
  Control of cell number by Drosophila FOXO: downstream and feedback regulation of the insulin receptor pathway (Pathway Figure Optical Character Recognition, )
PMC2818233__F2: DAXX, PDX1, RBX1, SPOP
  Nuclear phosphoinositide-mediated stress response pathway (Pathway Figure Optical Character Recognition, )
PMC2728865__F2: G6PD, GAPDH, PDC
  Transcriptional Regulation of Metabolism Associated With the Increased Desiccation Resistance of the Cactophilic Drosophila mojavensis. (Pathway Figure Optical Character Recognition, )
PMC11012409__F1: BRAF, BRCA1, NTRK1, NTRK2, NTRK3, RET
  Agnostic Administration of Targeted Anticancer Drugs: Looking for a Balance between Hype and Caution (Pathway Figure Optical Character Recognition, )
PMC10989355__F2: BDNF, CNTF, PIEZO1, SOX10, SRC
  Regulatory signaling pathways activating Schwann cells (SCs) response in peripheral nerve regeneration (PNR) (Pathway Figure Optical Character Recognition, )
PMC10848377__F2: BAX, BCL2, JAK2, SMAD2, SMAD3, SMAD4
  Koetjapic acid molecular mechanism in curbing carcinogenesis (Pathway Figure Optical Character Recognition, )
PMC10483736__F1: CTC1, POT1, STN1, TEN1, TERT, TPP1
  Combining old and new concepts in targeting telomerase for cancer therapy: transient, immediate, complete and combinatory attack (TICCA) (Pathway Figure Optical Character Recognition, )
PMC10937114__F3: ADO, ADORA2B, AMPD3, BPGM, SPHK1
  Hypoxia affects adenosine signaling pathways in erythrocytes(A) AMPK-BPGM signaling pathway (Pathway Figure Optical Character Recognition, )
PMC1410804__F7: APC, CDC42, CDH1, CTNNB1
  Cdc42 regulates HF differentiation and cell-cell contacts in keratinocytes by modulating the turnover of Beta-catenin and plakoglobin (Pathway Figure Optical Character Recognition, )
PMC2574996__F12: ATM, CS
  We then examined the Pd-catalyzed oxidative kinetic resolution of hydroxyester (±)-15 (Pathway Figure Optical Character Recognition, )
PMC10535221__F7: BAD, BAX, BID, FAS
  HAs induced LoVo cell apoptosis and inhibited the phosphorylation of Akt (Pathway Figure Optical Character Recognition, )
PMC11276987__F2: GPX8, NOX4, PRDX4
  Schema of pathways producing and utilizing endoplasmic reticulum (ER)-derived H2O2 (Pathway Figure Optical Character Recognition, )
PMC2538513__F4: SKI, SMAD2, SMAD3, SMAD4
  Schematic illustration of the involvement of c-Ski and TGFB signaling pathway in nurse cell formation (Pathway Figure Optical Character Recognition, )
PMC2413330__F3: HGF, MTTP, TNF
  Working hypothesis on the mechanism by which plasminogen activator inhibitor-1 (PAI-1) causes hepatic steatosis (Pathway Figure Optical Character Recognition, )
PMC2933544__F3: CS, EGF, EGFR, GRB2
  Proposed model of epidermal growth factor receptor (EGFR) aberrant activation and trafficking in the setting of cigarette smoke (CS) (Pathway Figure Optical Character Recognition, )
PMC10037657__F1: FADD, MTOR, PPARA
  Long Noncoding RNA H19: A Novel Oncogene in Liver Cancer (Pathway Figure Optical Character Recognition, )
PMC11055934__F4: MDM2, MMP2, MMP9, TUG1, WRAP53, XRCC1
  illustrates the various components of the p53 regulatory pathway and relevant polymorphisms associated with ISFO (Pathway Figure Optical Character Recognition, )
PMC165090__F8: RAC1, RHOA, SRC, VAV2
  Schematic model for the roles of p120 catenin in the signaling pathways leading to growth factor-induced RhoA stimulation and cell migration (Pathway Figure Optical Character Recognition, )
PMC10618387__F5: GSDMD, MTOR, NLRP3, SESN2
  Crosstalk between the signaling pathway of pyroptosis, apoptosis, and autophagy (Pathway Figure Optical Character Recognition, )
